Organism: Homo sapiens
Source: Harmonizome dataset DisGeNET Gene-Disease Associations
Set type: disease
Association: gene-disease associations curated from genetic association studies
Measurement: genetic association by data aggregation from genome-wide association and other genetic association studies

Genes (8):
BHLHE40, CDKN2A, CLDN5, MIB1, MKI67, PDXP, PYCARD, STS

Gene list: Vaginal Intraepithelial Neoplasia
Link: https://www.disgenet.org/browser/0/1/0/C0346208
